# negative regulation of locomotor rhythm

Organism: Mus musculus
Source: Gene Ontology annotations
Aspect: biological process
Evidence codes: ISO sequence orthology

Any process that stops, prevents or reduces the frequency, rate or extent of locomotor rhythm.

Genes annotated directly (1):
- Lepr (leptin receptor): involved in, ISO

Identifier: GO:1904060
Synonyms: down regulation of locomotor rhythm; down-regulation of locomotor rhythm; downregulation of locomotor rhythm
Parent terms: is a negative regulation of circadian rhythm; is a negative regulation of behavior; is a regulation of locomotor rhythm
Regulates: negatively regulates locomotor rhythm
